# abnormal basal metabolism

Organism: Mus musculus (genes given as human orthologs)
Source: Harmonizome dataset MPO Gene-Phenotype Associations
Set type: phenotype
Association: gene-phenotype associations from phenotyping studies of knockout mice
Measurement: association by various assays depending on phenotype

any anomaly in heat production of an organism at the lowest level of cell chemistry in an inactive, awake, and fasting state (Mammalian Phenotype Ontology, MP_0008961)

Genes (31):
ACOT13 AKT1 ARRDC3 BRD2 CAVIN1 CD36 CLOCK DLL1 FTO GDF15 GDF3 GFRA2 GNAS HIF1AN HTR2C HTR6 IGFBP3 ITPRID2 KCNA3 MARK2 NCOR1 OMA1 PER1 PER2 PTPN1
TBC1D1 TBC1D4 TGFB1 UMOD UQCRFS1 VGF

Link: http://www.informatics.jax.org/searches/Phat.cgi?id=MP:0008961
